Set: TG(14:1(9Z)/22:4(7Z,10Z,13Z,16Z)/20:5(5Z,8Z,11Z,14Z,17Z))
Species: Homo sapiens
Database: Harmonizome dataset HMDB Metabolites of Enzymes
Link: http://www.hmdb.ca/metabolites/HMDB48226
Set type: metabolite
Association: protein-metabolite associations by manual literature curation
Measurement: association by literature curation

Genes (34):
- LIPC (lipase C, hepatic type)
- PLB1 (phospholipase B1)
- CPT1A (carnitine palmitoyltransferase 1A)
- APOE (apolipoprotein E)
- DGAT2 (diacylglycerol O-acyltransferase 2)
- SLC27A1 (solute carrier family 27 member 1)
- LIPE (lipase E, hormone sensitive type)
- PNLIPRP2 (pancreatic lipase related protein 2 (gene/pseudogene))
- CETP (cholesteryl ester transfer protein)
- MOGAT2 (monoacylglycerol O-acyltransferase 2)
- CPT1B (carnitine palmitoyltransferase 1B)
- LPL (lipoprotein lipase)
- MOGAT1 (monoacylglycerol O-acyltransferase 1)
- MOGAT3 (monoacylglycerol O-acyltransferase 3)
- CPT2 (carnitine palmitoyltransferase 2)
- CES1 (carboxylesterase 1)
- APOA5 (apolipoprotein A5)
- PNPLA3 (patatin like domain 3, 1-acylglycerol-3-phosphate O-acyltransferase)
- LIPF (lipase F, gastric type)
- MGLL (monoglyceride lipase)
- APOA1 (apolipoprotein A1)
- APOC3 (apolipoprotein C3)
- APOA4 (apolipoprotein A4)
- CD36 (CD36 molecule (CD36 blood group))
- MTTP (microsomal triglyceride transfer protein)
- CEL (carboxyl ester lipase)
- LIPG (lipase G, endothelial type)
- APOB (apolipoprotein B)
- DGAT1 (diacylglycerol O-acyltransferase 1)
- PNPLA4 (patatin like domain 4, phospholipase and triacylglycerol lipase)
- LIPA (lipase A, lysosomal acid type)
- PNLIPRP1 (pancreatic lipase related protein 1)
- P4HB (prolyl 4-hydroxylase subunit beta)
- PNLIP (pancreatic lipase)
